ZNF705G (zinc finger protein 705G)
Homo sapiens, ChEA3 tissue library, pancreas

Content: genes co-expressed with the factor in samples of this tissue

Co-expressed genes (300):
NPAP1P4, OR10C1, PATE2, RP11-402K9.1, OR11A1, SPATA31D2P, OR2H1, SPATA31D5P, HNRNPCL3, ADAM6, RP11-107P7.6, PABPC1P8, ROCK1P1, NOBOX, ZAN, DLGAP2, CAPS2, ADH4, CLUHP11, AC005034.2, SLC14A2, RP5-1000K24.2, KLF8, DNM1P34, GADL1,
RP11-554D14.1, STARP1, RP11-10O17.1, CDH8, PATE4, SUCLG2P4, ANKRD20A19P, ERVW-1, FYB2, HLA-L, GRIN2B, MTCO1P1, SLC7A15P, ZNF646P1, NTRK3, LECT2, MED9, DNAH11, POU2AF1, RP11-104C4.2, SHC4, CHP2, KLK3, GARIN3, DUX4L45,
CECR7, DNM1P51, ST6GALNAC2P1, KIAA2012, LRRTM4, C12orf60, CCDC125, AC008072.1, AL023806.1, CFAP92, ACSM5P1, AC008132.13, KIR3DX1, AC018717.2, BPIFB4, TTC34, CTC-490E21.13, CYB5R5, CABP2, STK33, CYB5R4, NEGR1, ZNF670-ZNF695, IGFL4, AC009299.4,
OR4B1, ZNF200, C4BPB, ALG11, USP17L2, ACSM2A, AC125634.1, SPATA31E2P, WDR89, SLC22A2, DUX4L26, DMRTB1, RP11-794P6.2, NPAP1P6, NPAP1P7, TPH2, RP11-232A1.2, RP11-12A20.6, KYNU, MOXD2P, MTND2P20, KCNB1, APOL4, FGF13, RP11-766F14.2,
TTC7B, CCDC144NL, CYP2G2P, KLRD1, BX004987.1, RP5-1063M23.3, MYORG, KCNV1, GALR1, RGR, RP11-432M8.5, ANHX, AZGP1P1, TBC1D29P, PCSK5, INO80C, RILPL2, C1QTNF9, AKR1B15, RP11-813B8.1, RP11-726G1.1, MFRP, CICP4, REXO1L1P, SLC2A5,
SLC35G4, ROPN1, PPY2P, KRT71, LINC02898, LELP1, SLCO1A2, ABCC11, ACE3P, ZNF562, PLA2G2F, ABCD1P2, CICP8, RP11-169L17.3, PCDHA4, USP17L9P, ADGRF5P1, RP11-69H7.2, MYCLP2, SHANK1, OTOG, OR14C36, ANKLE1, EPS15P1, CICP11,
OR7E94P, GOLGA8R, SFTPB, ZC3H11D, LILRB5, USP17L23, SLC22A25, RP11-74M13.4, LRTM2, RCVRN, DYNAP, ZNF470, DMRTC2, SLC22A12, CMSS1, OR9G3P, RP11-114H7.2, WTIP, SRRM4, OR9G2P, RP11-9J18.1, RP11-583F24.4, PLCG2, SPATA31D4, MCF2L2,
CNGA2, CKBP1, RP3-359N14.1, SMAD2, CTCFL, ELK1P1, CPN2, SIRPB1, CT476828.20, MED15P1, HNRNPA1P54, MYO18B, RP11-775L16.1, MTCO1P47, SPATA31E1, GRAMD4P1, CSHL1, UTS2B, SPATA31D3, TOGARAM2, ACBD7, USP17L7, MGAT4C, DRC11L, PRR23B,
CHAT, MTO1, SPATA31B1P, RP11-204E4.4, CLEC4E, TCP10L3, SALL4P2, PPP1R26P2, LINC00680, GPR139, SLC22A20P, KATNAL2, NOS2P3, MYH13, GOLGA6L6, RP11-56P9.10, OR51A9P, RP11-395L14.13, ZNF519, FAM90A2P, HTRA4, TEX9, CLN5, TPCN2, ST8SIA1,
S100A7A, RP11-536C10.21, CLEC18C, ACTL7B, ANTXRL, DUX4L16, OR4H12P, MRGPRX4, CFAP69, LMAN1L, LPA, DUX4L19, BSNDP4, KCNK18, B4GALNT2, AC105342.1, CNGB1, GLIPR1L2, CT476828.21, CT476828.5, PDE12, SPPL2C, ZIC4, DUX4L33, DNAAF4,
FEM1A, MS4A6A, SHISA9, GOLGA8DP, RP11-511P7.4, PRDM7, FAM90A12, MRPS5, RP11-19P22.7, KLHL33, KRT82, FAM182B, KNCN, GOLGA6L22, SLC27A5, AQP7, USP6, LPO, CICP20, ZKSCAN3, RP11-24M17.5, TOR1AIP2, NOS2P1, SMG1P7, DUX4L17,
ACOT11, SPAG11A, RIMBP3, GPR26, FP325317.1, CACNB4, MUC7, DNAJB8, BCRP2, SPATA31A7, RP11-419C19.1, PPIP5K2, KHDC1, ST8SIA5, DUX4L34, MAS1L, CABP1, HERC2P4, ABCA9, POTEC, CYP4A11, DUX4L46, SLC6A11, RP11-1109M24.15, RP11-307A17.2
